# ANO7P1

Organism: Homo sapiens
Source: miEAA, NPInter mature

microRNAs (3):
- hsa-miR-143-3p
- hsa-miR-4770
- hsa-miR-6088
